GO term: condensin complex
Species: Gallus gallus
Database: Gene Ontology annotations
Description: A multisubunit protein complex that plays a central role in chromosome condensation in meiosis and mitosis.
Identifier: GO:0000796
Parent terms: is a protein-containing complex; part of chromosome
Aspect: cellular component
Evidence codes: IBA biological aspect of ancestor; IEA electronic annotation

Genes annotated directly (4):
- NCAPH2 (non-SMC condensin II complex subunit H2): part of, IBA
- NCAPG2 (non-SMC condensin II complex subunit G2): part of, IBA; IEA
- NCAPD2 (non-SMC condensin I complex subunit D2): part of, IBA; IEA
- SMC4 (structural maintenance of chromosomes 4): part of, IBA; IEA

Genes annotated directly: part of, IEA; IBA (4):
- NCAPH (non-SMC condensin I complex subunit H)
- NCAPG (non-SMC condensin I complex subunit G)
- SMC2 (structural maintenance of chromosomes 2)
- NCAPD3 (non-SMC condensin II complex subunit D3)
